Organism: Schizosaccharomyces pombe
Source: Gene Ontology annotations
Aspect: molecular function
Evidence codes: IBA biological aspect of ancestor; IEA electronic annotation; ISS sequence or structural similarity

Genes annotated directly (1):
- SPOM_SPBC1778.07: enables, IEA; ISS; IBA

GO term: carnosine N-methyltransferase activity
Catalysis of the reaction: S-adenosyl-L-methionine + carnosine = S-adenosyl-L-homocysteine + anserine + H+.
Identifier: GO:0030735
Parent terms: is a S-adenosylmethionine-dependent methyltransferase activity
